# UTP binding

Organism: Schizosaccharomyces pombe
Source: Gene Ontology annotations
Aspect: molecular function
Evidence codes: IDA direct assay

Binding to UTP, uridine 5'-triphosphate.

Genes annotated directly (2):
- cid1 (terminal uridylyltransferase Cid1): enables, IDA PMID:22608966; IDA PMID:22751018; IDA PMID:22885303
- ras1 (GTPase Ras1): enables, IDA PMID:7483844

Identifier: GO:0002134
Parent terms: is a pyrimidine ribonucleotide binding; is a anion binding
